Organism: Rattus norvegicus
Source: Rat Genome Database disease ontology annotations
Evidence codes: ISO sequence orthology

Genes annotated directly (1):
- B3galt6 (Beta-1,3-galactosyltransferase 6): ISO from ClinVar PMID:23664117

Further genes annotated to more specific terms (2):
Exoc6b Kif22

Disease: spondyloepimetaphyseal dysplasia with joint laxity
A spondyloepimetaphyseal dysplasia characterized by spinal abnormalities and gross articular hypermobility.
Identifier: DOID:0112197
Synonyms: PRIMARY BONE DYSPLASIA WITH MULTIPLE JOINT DISLOCATIONS; SEMDJL
Parent terms: is a spondyloepimetaphyseal dysplasia; is a Bone Fractures; is a Joint Dislocations; is a Joint Instability
Child terms with annotated genes: spondyloepimetaphyseal dysplasia with joint laxity type 1 (1); spondyloepimetaphyseal dysplasia with joint laxity type 2 (1); spondyloepimetaphyseal dysplasia with joint laxity type 3 (1)
